Organism: Danio rerio
Source: Gene Ontology annotations
Aspect: biological process
Evidence codes: ISS sequence or structural similarity

Genes annotated directly (2):
- cygb1 (cytoglobin 1): involved in, ISS
- cygb2 (cytoglobin 2): involved in, ISS

GO term: nitric oxide catabolic process
The chemical reactions and pathways resulting in the breakdown of nitric oxide, nitrogen monoxide (NO), a colorless gas only slightly soluble in water.
Identifier: GO:0046210
Synonyms: nitric oxide breakdown; nitric oxide catabolism; nitric oxide degradation
Parent terms: is a catabolic process; is a nitric oxide metabolic process
